chemical compound accumulation: increased (branched-chain amino acid)
Saccharomyces cerevisiae S288C, Saccharomyces Genome Database phenotype annotations

Parent terms: is a chemical compound accumulation: increased

Genes whose perturbation gives this phenotype (1):
- LEU4 (2-isopropylmalate synthase LEU4): activation, heterozygous diploid, permissive temperature (15°C), intracellular levels of branched chain amino acids is increased relative to the wt diploid control;  PMID:35315123
